Organism: Caenorhabditis elegans
Source: WormEnrichr library Coexpression Predicted GO Biological Process 2018
Set type: genes predicted for the term from their co-expression with genes already linked to it

Genes (182):
magi-1, fbxl-1, twk-8, exc-7, catp-7, rab-11.1, sqst-1, catp-1, cpna-1, twk-34, dyn-1, ctl-2, unc-53, nhr-6, daf-16, lfe-2, unc-43, sek-1, zfp-1, gon-2, prx-13, jph-1, pkc-1, C24A8.6, csnk-1,
plpp-1.1, alx-1, cyp-33C7, atgp-1, nhx-4, hda-4, K05B2.4, acl-12, fshr-1, eps-8, kin-29, mrp-1, yap-1, Y47G6A.5, B0303.11, scrm-1, ipla-2, sma-9, pry-1, egl-13, acy-3, rrf-2, cup-16, soc-2, scpl-1,
syx-2, lin-14, let-23, jun-1, egl-10, nhr-49, mbl-1, cebp-1, kin-2, irg-2, mrp-2, nhr-3, tat-2, ace-1, saeg-1, acy-4, svh-2, ncl-1, tub-2, unc-94, bar-1, dlk-1, unc-64, haf-7, F18H3.4,
bre-3, plc-1, aex-1, pgp-6, lin-59, F19C7.2, shn-1, vhp-1, nipi-3, egl-44, fos-1, frm-3, tbc-14, sma-6, unc-108, lec-8, xbp-1, deb-1, C49C3.9, cyp-33C8, exc-5, lgmn-1, tag-343, C38H2.2, mnk-1,
ncr-1, mab-31, pqm-1, hif-1, oaz-1, acox-3, unc-51, egl-15, egl-8, aex-3, rab-5, ppm-2, pbo-4, F43B10.1, gid-2, ccch-1, pitr-1, ets-9, daf-12, rme-1, unc-82, B0564.6, camt-1, par-1, C18B2.4,
hlh-11, zip-9, sma-4, siah-1, ZC190.4, toca-1, F56D2.5, nhl-1, sem-4, rei-2, parg-2, msi-1, unc-14, prk-2, nkb-3, sma-5, tax-6, alh-8, F54D1.6, cpr-3, nhr-112, hlh-30, gtl-1, rbc-1, cyp-14A5,
sma-10, skn-1, pyp-1, F41C3.8, klf-1, unc-83, apl-1, slc-17.4, apm-1, F47E1.2, swt-1, klc-2, T19D12.4, snf-1, unc-16, tat-1, R11F4.1, kcc-2, clp-4, ikb-1, zip-2, unc-57, C18B12.4, ceh-18, trak-1,
rig-6, tpa-1, lonp-2, piki-1, nhx-5, etr-1, unc-116

Gene list: response to copper ion (GO:0046688)
